Term: amnion
Species: Homo sapiens
Database: TISSUES (Jensen lab), knowledge channel; confidence from 1 to 5
Description: A thin, tough, membranous sac that encloses the embryo or fetus of a mammal, bird, or reptile. It is filled with a serous fluid in which the embryo is suspended.
Identifier: BTO:0000065
Parent terms: is a fetal membrane
Aspect: BrendaTissueOBO

Genes annotated directly (2):
- DMD (dystrophin): confidence 4, UniProtKB-RC
- NPM1 (nucleophosmin 1): confidence 4, UniProtKB-RC
